Organism: Homo sapiens
Source: GeneSigDB
Tissue: Breast
Study organism: Human
Platform: affy_U133A
Source paper: PMID 17885619, Table4b1

Genes (17):
- COL14A1 (collagen type XIV alpha 1 chain)
- COL3A1 (collagen type III alpha 1 chain)
- SERPINF1 (serpin family F member 1)
- MMP2 (matrix metallopeptidase 2)
- DCN (decorin)
- GPNMB (glycoprotein nmb)
- SRPX (sushi repeat containing protein X-linked)
- CLU (clusterin)
- DPT (dermatopontin)
- CDH11 (cadherin 11)
- IL1R1 (interleukin 1 receptor type 1)
- CTSK (cathepsin K)
- TNFSF10 (TNF superfamily member 10)
- SFRP4 (secreted frizzled related protein 4)
- CD36 (CD36 molecule (CD36 blood group))
- FABP4 (fatty acid binding protein 4)
- COLEC12 (collectin subfamily member 12)

Signature: Breast_Miller07_19genes
Table 4 - Genes showed greatest magnitude of changes; Up-regulated
